Organism: Mus musculus
Source: Mouse Genome Informatics, Mammalian Phenotype annotations of single-gene genotypes

Genes whose perturbation gives this phenotype (1):
- Sgk3 (serum/glucocorticoid regulated kinase 3): Sgk3<ypc>/Sgk3<ypc> PMID:15871460

Phenotype: thick hair follicle outer root sheath
increased thickness of the hair follicle that merges proximally with the basal layer of the interfollicular epidermis and distally with the hair bulb
Identifier: MP:0010690
Synonyms: thick hair follicle epidermal root sheath
Parent terms: is a abnormal hair follicle outer root sheath morphology
